left atrium endocardial lining
Mus musculus, Alliance of Genome Resources curated wild-type expression

Identifier: EMAPA:17319
Parent terms: is a atrium endocardial lining; part of left atrium
Child terms with annotated genes: left atrium auricular region endocardial lining (4)
Aspect: anatomical structure

Genes expressed here (11):
- H19 (H19, imprinted maternally expressed transcript): (TS20, RNA in situ) PMID:31678627; (TS22, RNA in situ) PMID:31678627
- Nrg1 (neuregulin 1): (TS23, RNA in situ) PMID:9342050; (TS26, RNA in situ) PMID:9342050
- Irx5 (Iroquois homeobox 5): (TS20, RNA in situ) PMID:10926765; (TS19, RNA in situ) PMID:10926765
- Nrp1 (neuropilin 1): (TS20, immunohistochemistry) PMID:8575331
- Notch1 (notch 1): (TS21, immunohistochemistry) PMID:17685488
- Vwf (Von Willebrand factor): (TS20, RNA in situ) PMID:10926765
- Kdr (kinase insert domain protein receptor): (TS20, RNA in situ) PMID:8287798
- Pecam1 (platelet/endothelial cell adhesion molecule 1): (TS23, immunohistochemistry) PMID:33373688; (TS21, immunohistochemistry) PMID:33373688; 1 more
- Eng (endoglin): (TS21, immunohistochemistry) PMID:33373688; (TS19, immunohistochemistry) PMID:33373688; 1 more
- Ccn2 (cellular communication network factor 2): (TS22, RNA in situ) PMID:12712324; (TS20, RNA in situ) PMID:12712324
- Lyve1 (lymphatic vessel endothelial hyaluronan receptor 1): (TS19, immunohistochemistry) PMID:18816838; (TS25, immunohistochemistry) PMID:18816838

Further genes annotated to more specific terms (1):
Tll1
